Organism: Mus musculus
Source: miEAA, GO Annotations indirect mature

microRNAs (225):
mmu-let-7a-5p, mmu-let-7b-5p, mmu-let-7c-5p, mmu-let-7d-5p, mmu-let-7e-5p, mmu-let-7f-5p, mmu-let-7g-5p, mmu-let-7i-5p, mmu-miR-105, mmu-miR-106a-5p, mmu-miR-10a-5p, mmu-miR-10b-5p, mmu-miR-1187, mmu-miR-1192, mmu-miR-1195, mmu-miR-1198-5p, mmu-miR-1199-5p, mmu-miR-122-5p, mmu-miR-124-3p, mmu-miR-125a-5p, mmu-miR-125b-2-3p, mmu-miR-125b-5p, mmu-miR-1264-3p, mmu-miR-127-3p, mmu-miR-128-3p,
mmu-miR-129-1-3p, mmu-miR-129-2-3p, mmu-miR-129-5p, mmu-miR-130b-3p, mmu-miR-136-5p, mmu-miR-138-5p, mmu-miR-140-5p, mmu-miR-141-3p, mmu-miR-142a-3p, mmu-miR-142a-5p, mmu-miR-145a-5p, mmu-miR-146a-5p, mmu-miR-146b-5p, mmu-miR-149-5p, mmu-miR-150-5p, mmu-miR-154-5p, mmu-miR-155-3p, mmu-miR-155-5p, mmu-miR-15a-5p, mmu-miR-16-5p, mmu-miR-17-5p, mmu-miR-181a-5p, mmu-miR-181b-5p, mmu-miR-181c-5p, mmu-miR-181d-5p,
mmu-miR-182-3p, mmu-miR-1843b-5p, mmu-miR-185-5p, mmu-miR-1894-5p, mmu-miR-1896, mmu-miR-1904, mmu-miR-1927, mmu-miR-1943-5p, mmu-miR-1950, mmu-miR-1954, mmu-miR-1955-5p, mmu-miR-195a-5p, mmu-miR-1961, mmu-miR-1971, mmu-miR-1981-5p, mmu-miR-1983, mmu-miR-199a-5p, mmu-miR-19b-3p, mmu-miR-1a-3p, mmu-miR-1b-5p, mmu-miR-200a-3p, mmu-miR-202-3p, mmu-miR-204-5p, mmu-miR-205-5p, mmu-miR-206-3p,
mmu-miR-20a-5p, mmu-miR-210-3p, mmu-miR-2136, mmu-miR-217-5p, mmu-miR-22-3p, mmu-miR-221-3p, mmu-miR-222-3p, mmu-miR-223-3p, mmu-miR-224-5p, mmu-miR-23a-3p, mmu-miR-23b-3p, mmu-miR-23b-5p, mmu-miR-24-3p, mmu-miR-26a-5p, mmu-miR-27a-3p, mmu-miR-27b-3p, mmu-miR-290a-5p, mmu-miR-291a-3p, mmu-miR-291b-3p, mmu-miR-292a-5p, mmu-miR-294-3p, mmu-miR-295-3p, mmu-miR-297a-5p, mmu-miR-298-5p, mmu-miR-29b-2-5p,
mmu-miR-29b-3p, mmu-miR-301b-3p, mmu-miR-302a-3p, mmu-miR-302b-3p, mmu-miR-302d-3p, mmu-miR-3064-5p, mmu-miR-3065-5p, mmu-miR-3069-5p, mmu-miR-3072-3p, mmu-miR-3076-5p, mmu-miR-3082-5p, mmu-miR-3084-3p, mmu-miR-3085-3p, mmu-miR-3089-5p, mmu-miR-3090-3p, mmu-miR-3098-3p, mmu-miR-30a-5p, mmu-miR-30b-5p, mmu-miR-30c-5p, mmu-miR-30d-5p, mmu-miR-30e-5p, mmu-miR-31-5p, mmu-miR-3100-5p, mmu-miR-3105-3p, mmu-miR-3106-5p,
mmu-miR-3110-5p, mmu-miR-324-3p, mmu-miR-329-3p, mmu-miR-335-3p, mmu-miR-335-5p, mmu-miR-339-5p, mmu-miR-340-5p, mmu-miR-342-3p, mmu-miR-344d-3p, mmu-miR-344e-3p, mmu-miR-346-5p, mmu-miR-3473a, mmu-miR-3473c, mmu-miR-3473d, mmu-miR-34a-5p, mmu-miR-34b-5p, mmu-miR-34c-5p, mmu-miR-351-5p, mmu-miR-362-3p, mmu-miR-362-5p, mmu-miR-369-3p, mmu-miR-370-3p, mmu-miR-374b-5p, mmu-miR-375-3p, mmu-miR-377-3p,
mmu-miR-384-5p, mmu-miR-3964, mmu-miR-3971, mmu-miR-410-3p, mmu-miR-412-3p, mmu-miR-421-3p, mmu-miR-423-5p, mmu-miR-425-5p, mmu-miR-429-3p, mmu-miR-449a-5p, mmu-miR-450b-3p, mmu-miR-465a-3p, mmu-miR-465b-3p, mmu-miR-465c-3p, mmu-miR-466a-5p, mmu-miR-466d-5p, mmu-miR-466e-5p, mmu-miR-466f-3p, mmu-miR-466h-5p, mmu-miR-466i-3p, mmu-miR-466i-5p, mmu-miR-466j, mmu-miR-466k, mmu-miR-466l-3p, mmu-miR-466l-5p,
mmu-miR-466m-3p, mmu-miR-466m-5p, mmu-miR-466n-3p, mmu-miR-466n-5p, mmu-miR-466o-3p, mmu-miR-466p-5p, mmu-miR-466q, mmu-miR-484, mmu-miR-493-3p, mmu-miR-494-3p, mmu-miR-495-3p, mmu-miR-497a-5p, mmu-miR-503-5p, mmu-miR-5101, mmu-miR-5107-5p, mmu-miR-511-3p, mmu-miR-5125, mmu-miR-5126, mmu-miR-5127, mmu-miR-5134-5p, mmu-miR-5135, mmu-miR-532-3p, mmu-miR-541-5p, mmu-miR-543-3p, mmu-miR-544-3p,
mmu-miR-546, mmu-miR-547-3p, mmu-miR-582-5p, mmu-miR-615-5p, mmu-miR-665-3p, mmu-miR-669b-5p, mmu-miR-669m-5p, mmu-miR-670-5p, mmu-miR-674-5p, mmu-miR-693-3p, mmu-miR-693-5p, mmu-miR-706, mmu-miR-709, mmu-miR-712-5p, mmu-miR-741-3p, mmu-miR-758-3p, mmu-miR-764-3p, mmu-miR-7b-5p, mmu-miR-804, mmu-miR-873a-5p, mmu-miR-876-5p, mmu-miR-882, mmu-miR-9-5p, mmu-miR-93-5p, mmu-miR-98-5p

microRNA set: negative regulation of cell growth (GO:0030308)
